microRNA: gga-miR-6583-5p
Species: Gallus gallus
Database: miRDB v6.0
Method: targets predicted by MirTarget, scored from 50 to 100; a score above 80 is most likely real

Predicted targets, score 80 to 90 (40):
- ABCG1 (ATP binding cassette subfamily G member 1)
- ANGPTL6 (angiopoietin-like 6)
- ARID1B (AT-rich interaction domain 1B)
- BSDC1 (BSD domain containing 1)
- C1orf174 (C1orf174 homolog)
- CADPS (calcium dependent secretion activator)
- CLCN1 (chloride voltage-gated channel 1)
- CYP2C18 (cytochrome P450 family 2 subfamily C member 18)
- CYP2C18L (cytochrome P450 2C18 like)
- DNAL1 (dynein axonemal light chain 1)
- ELFN2 (extracellular leucine rich repeat and fibronectin type III domain containing 2)
- ENOPH1 (enolase-phosphatase 1)
- ENTPD2L (ectonucleoside triphosphate diphosphohydrolase 2 like)
- FRS3 (fibroblast growth factor receptor substrate 3)
- GNPDA1 (glucosamine-6-phosphate deaminase 1)
- GPR149 (G protein-coupled receptor 149)
- GPR19 (G protein-coupled receptor 19)
- GRSF1 (G-rich RNA sequence binding factor 1)
- GSK3A (glycogen synthase kinase 3 alpha)
- GYS2 (glycogen synthase 2)
- IFFO2 (intermediate filament family orphan 2)
- IL10RA (interleukin 10 receptor subunit alpha)
- IL33R (interleukin 33 receptor)
- ITSN2 (intersectin 2)
- KIF1B (kinesin family member 1B)
- MDGA1 (MAM domain containing glycosylphosphatidylinositol anchor 1)
- NPL (N-acetylneuraminate pyruvate lyase)
- NRCAM (neuronal cell adhesion molecule)
- PAG1 (phosphoprotein membrane anchor with glycosphingolipid microdomains 1)
- PAPPA (pappalysin 1)
- PDIA5 (protein disulfide isomerase family A member 5)
- PIK3C2A (phosphatidylinositol-4-phosphate 3-kinase catalytic subunit type 2 alpha)
- PSD3 (pleckstrin and Sec7 domain containing 3)
- RAB21 (RAB21, member RAS oncogene family)
- SH3PXD2A (SH3 and PX domains 2A)
- UBN1 (ubinuclein 1)
- VSTM4 (V-set and transmembrane domain containing 4)
- WDSUB1 (WD repeat, sterile alpha motif and U-box domain containing 1)
- XKR6 (XK related 6)
- ZNF710 (zinc finger protein 710)

Predicted targets, score 90 to 100 (7):
AK5 FARSB HACD4 P3H2 RFC1 SOGA1 WISP2

Transcript models since retired from RefSeq, score 80 or more (36):
XM_004942264 XM_015279338 XM_015279339 XM_015283349 XM_015283710 XM_015285037 XM_015287081 XM_015287082 XM_015287083 XM_015287084 XM_015288333 XM_015288338 XM_015288343 XM_015291547 XM_015293332 XM_015293355 XM_015294037 XM_015294452 XM_015294649 XM_015294650 XM_015294651 XM_015294652 XM_015294654 XM_015294656 XM_015294657
XM_015294659 XM_015294660 XM_015294906 XM_015294907 XM_015294910 XM_015294913 XM_015297850 XM_015297851 XM_414379 XM_417589 XM_417811
